Organism: Homo sapiens
Source: Enrichr library Enrichr Libraries Most Popular Genes
Set type: genes that appear most often in gene set libraries or data types
Resource: http://amp.pharm.mssm.edu/Enrichr

Genes (106):
PIK3CB, ITGAV, NCK1, PXN, EGFR, CDKN1B, GNAI1, CREB1, PRKCD, MAPK8, STAT5A, CTNNB1, RAP1A, ROCK1, PIK3CD, CBL, HSP90AA1, ITGB3, CREBBP, SRC, CCND1, FYN, SFN, MAPK9, YWHAQ,
FGR, MYC, JUN, TP53, PLCG1, GNB1, CHUK, GNAI3, RELA, MAP2K3, LCK, MAPK1, RPS6KB1, MAPK3, SHC1, PRKCE, AKT1, SP1, HDAC1, BCAR1, PIK3R1, PRKCZ, GRB2, GAB1, STAT1,
GNAI2, CRK, STAT5B, SOS1, NFKB1, MMP9, IFNG, PAK1, YWHAB, PDPK1, PRKCA, CDC42, MAP2K2, PIK3R2, HRAS, PTPN11, BAD, YES1, NRAS, JAK2, MAPK14, MAPK11, IKBKB, MTOR, PRKACA,
RAF1, EGF, PIK3R3, GNG2, MAP3K1, YWHAZ, MAP2K4, YWHAH, YWHAG, CDKN1A, MAP2K1, BCL2, HCK, GSK3B, SSPOP, GNAO1, YWHAE, RHOA, MAP2K6, IL2, LYN, FOS, PIK3CA, GNAZ, RASA1,
EP300, ITGB1, TNF, STAT3, MDM2, RAC1

Set: NCI-Nature 2015
